Transcription factor: IRX3 (iroquois homeobox 3)
Species: Homo sapiens
Database: ChEA3 tissue library, urinary
Content: genes co-expressed with the factor in samples of this tissue

Co-expressed genes (300):
TSC22D4, CBX4, IRX5, PAK4, ZNF865, RP11-388M20.7, ADRA2C, GRIN3B, SETD1B, CEP170B, ZNF787, ASPNAT, SCAF1, MAP3K10, FBXL16, NCOR2, RP11-5A19.5, FRAT1, AJM1, FASTK, SLC25A28, AP000354.2, IRS2, TPRN, FBRSL1,
ZBTB7A, C6orf136, ELL, CRIP2, OBSL1, CAPN15, TMEM129, PIM3, APOBEC3H, ARHGDIA, AC079250.1, RP11-813P10.2, FRS3, CDIPT, PRR12, RP11-603B24.2, USF2, CIMAP1B, FZD8, CST3, TM9SF1, PTGER1, ZC3H4, DNAL4, FEM1AP2,
SPATC1, ABHD17A, DVL1, CASKIN2, RXRB, MGC2752, RPL18AP3, IRF2BP1, CDK2AP2, HLA-DRB3, TIGD5, FBXL14, COMT, CENPB, CIC, KLF2, TSSK6, FAM131C, BCL11B, F8A2, CTU1, OTUD1, RPL27AP5, METRN, FAM89B,
RPSAP10, PRR18, TMEM205, MYPOP, SPHAR, TNRC18, SYNGR1, RP11-372E1.1, KMT2B, OGFR, IER5, RPS23P8, GFI1, SERF2, SH2B2, TBL3, P2RY11, KIF26A, AC234582.1, PEX39, CBX6, ZNF598, PEX6, ZNF524, LRP3,
MOSPD3, RP11-2C24.5, AC092066.6, POLRMT, ZNF579, GBP1P1, ZNF574, GJD2, RNPEP, SAMD10, SCAMP2, PSMB10, TRIP10, SOX18, CSK, HCST, RPL4P5, ARL8A, TRIR, TPSG1, VEGFB, LRFN1, INO80B, IGSF8, BICC1,
FAM174A, TUBBP1, GPR20, ZNF282, FKBP4P6, LMTK3, RP1-309K20.6, SOCS1, RP11-12M9.3, ZFPM1, NBPF17P, SLC25A1P3, STK11, NXT1P1, RP5-1174J21.1, SIRPG, TLE3, RP11-889L3.1, EEF1A1P2, SIT1, AC092933.3, NPM1P14, CCDC166, PBX2P1, AC002069.5,
REXO1, MTND4P13, ESRRAP1, XCL2, DLK2, RNF208, HS6ST1, MTND6P3, GPR137, RPL7AP73, GZMA, CCL4L2, ACTBP8, CHCHD2P6, RBM42, CYBA, EIF4A1P7, IGFLR1, ADIPOR1P2, MBD3, INSM1, PITPNM1, RP11-565P22.6, DUSP9, XCL1,
PHB1P11, FAM43B, ZFP36L2, CPLANE2, CD8B, CELSR2, EOMES, CCL4, RP11-563H6.1, FSCN1P1, CTD-2571E19.3, GPR108, AC009299.5, TNRC18P3, RPS20P14, VMO1, MTND6P4, CCDC74BP1, ZDHHC8, GMEB2, TRAC, TUT1, WIZ, BTG1, SREBF1,
SBF1, EIF1P3, RP11-274J2.1, MTND4P24, TUSC1, FUZ, GZMK, NXPH4, RFX1, DNAJB5P1, RP11-627K11.1, HOXB2, TRABD, SMIM45, RP11-230C9.1, ADAT3, AC129492.1, KLHL21, PKD1P6, MRPL34, FAM90A14, RP11-328L11.1, TBX21, IER2, RP11-90H3.1,
HMX1, CXCL13, ZNF784, CNPPD1, RP11-67P15.1, RP11-561B11.1, RPL7P2, TRADD, RPS26P28, RP5-1052M9.1, PRSS8, FCRL6, MTND4LP1, HLA-DPB1, GRN, CTB-33G10.1, RP11-174N3.4, PROB1, AC008759.1, HMGB1P22, RPL7P54, MTCO2P2, RPL34P34, TOMM7, RP11-36C20.1,
ASCL2, MAP1S, GAA, NKX2-4, IGHG3, RP11-710M11.1, MKRN4P, KIFC3, COASY, ATP1A3, CTC-398G3.1, GAPDHP2, RP11-425L10.1, LRRC73, ZNF703, CEP57L1P1, AC003006.7, UBALD2, TESK1, TUBB8P4, MKNK2P1, PKNOX2, FOXO6, RPL35AP4, RGS19,
IGHV1-68, HNRNPCL4, RASSF7, CTD-2135J3.4, MELTF, AC008065.1, BTF3P11, OTUD5, RP11-40C6.2, GMFG, NRTN, SKI, RP11-234N17.1, RBM20, RPL32P14, AC093698.1, KRT18P8, RP5-1099D15.1, FIZ1, CNNM1, FAM90A3, NOXA1, SSTR5, CD37, SCN1B
